ZNF25 human tf ARCHS4 coexpression
Homo sapiens, Enrichr library ARCHS4 TFs Coexp

Set type: genes whose expression correlates most with the named gene across public RNA-seq samples
Resource: http://amp.pharm.mssm.edu/archs4

Genes (299):
PHAX, KIF5A, KCTD7, DDHD2, GRIA2, NMNAT2, VSNL1, SLITRK3, DPYSL2, GABRA1, CLIP3, NAPB, STX1A, EPS15, SNAP91, B4GAT1, SLC12A5, USP11, NECAP1, STXBP1, CTNNA2, RAB2A, BMERB1, TAS2R14, PNMA8A,
NRXN2, ST8SIA2, TMEM35A, NDFIP1, WSB1, SAMD14, PPP2R2B, DNM3, CHL1, SLC25A4, ARHGEF9, TUBB2B, KIF5C, ATP1A3, NAP1L3, SV2B, RPL21P126, RAB6B, ASTN1, MAPRE3, FAXC, ENO2, NDRG4, GNG2, CTSO,
NRXN3, PNMA8B, PCSK1N, C18orf32, TUBB2A, SNPH, TCEAL2, AMPH, TERF2IP, PPP3CB, ARNT2, KCNQ2, SLC9A6, RUFY2, STMN2, SYBU, GNG3, DLGAP1, SLC4A10, RCAN2, SPTBN4, SCN3A, GAD1, CLCN4, SYT11,
APBB1, TSC22D1, ADGRB3, PNMA1, CNTN1, GABRG2, ATP6V0A1, APBA2, RTN4, LONRF2, FUT9, ST8SIA3, REEP1, TMEM178B, WASF1, GDAP1, SVOP, SMARCC2, PPP1R2, BEX4, CD200, DYNC1I1, RAB3A, HSDL1, CAMK2A,
NRCAM, RBFOX2, SYN2, GRIA1, OLFM1, AKAP6, PRKCZ, CALM1, CLASP2, CTNND2, SMIM11B, PRKACB, POU3F3, SYT1, TSPYL4, MTURN, ISCA1, IDS, PSD2, ZNF415, CELF3, ULK2, APLP1, KCNA2, ATAT1,
TTC3, NFASC, SARAF, RGS7BP, TRO, ELAVL2, ATP2B2, MAP1A, EIF4EP5, TTLL7, SNAP25, TCEAL7, ATP6V1G2, GRIA3, DZIP3, NALCN, DNER, TAGLN3, GNAO1, TMOD2, PGAM1P9, PAK3, FEZ1, RUSC2, CACNB1,
NCAM1, PBX3, TMEM59L, FNBP1L, ANK2, SCN2A, APC, STMN4, KIF1B, ATP6V0E2, PCDHGB7, CHN1, PSD3, CLVS2, GABRA2, GET1, TRIM9, SYT16, FRRS1L, RIMS3, GRAMD4P7, YPEL1, OPCML, RP11-420K14.6, CAMK2B,
CADM2, RUNDC3B, STXBP5L, FXYD6, SSBP2, MYT1L, NEFL, TMEM178A, DIRAS2, ADAM22, KALRN, NOVA1, CADM3, CRMP1, NSG2, PKIA, KIAA1586, RBFOX1, HSPA13, ATP8A1, LY6H, CDH20, MAPK10, MLLT11, RTN1,
BEX1, PTPN5, INA, ATP9A, ZNF365, DNAJC6, SEPTIN3, C3orf80, CLCN1, SYP, AK5, ABI2, CHMP1B2P, SIMC1, PJA2, KIF1A, KIFAP3, MAPT, ATL1, BSN, PPFIA2, SERINC1, NAP1L2, GABRB1, FAM13C,
CEP170, ACTL6B, RAB6A, UCHL1, WDR47, CTB-50E14.5, RP3-403A15.5, ZFAND5, PLPPR4, KLC1, SGIP1, SLC16A14, HTR1F, SCN3B, TUBA1A, FAIM2, SYN1, CACNA2D1, GSTA4, TRIM2, PFKM, ATP2B3, BLCAP, TSPAN7, FAM131B,
TUBB3, DLG2, APBA1, AC013264.1, RALGPS1, RP11-420K14.3, DPP6, CDK5R1, ANKRD46, GABBR1, ELAVL4, RUNDC3A, MAP2, PRRT2, VSTM2A, JPH4, GRAMD1C, PGM2L1, FRMD4B, GAB1, DPYSL5, HPCAL4, KIDINS220, KIF3C, ZMYND11,
VAMP2, DCLK1, PHYHIPL, ALLC, C14orf132, CYSLTR2, RTN3, ENC1, MOAP1, BSCL2, PNMA2, BTBD8, SULT4A1, VAMP7, SCD5, YWHABP2, NREP, CACNB4, KCNC2, RAB3C, NAP1L5, KATNBL1, PREPL, TMEM130
